Pcv4 neuroblast
Drosophila melanogaster, Alliance of Genome Resources curated wild-type expression

Neuroblast 4 of the central ventral protocerebrum.

Identifier: FBbt:00005896
Parent terms: is a ventral central protocerebral neuroblast

Genes expressed here (1):
- tll (tailless): (embryonic stage 10, in situ reporter) PMID:12835380; (embryonic stage 11, in situ reporter) PMID:12835380
